Organism: Canis lupus familiaris
Source: Gene Ontology annotations
Aspect: biological process
Evidence codes: IEA electronic annotation

Genes annotated directly: involved in, IEA (7):
- ABCD1 (ATP binding cassette subfamily D member 1)
- APOE (apolipoprotein E)
- DGAT1 (diacylglycerol O-acyltransferase 1)
- DGAT2 (diacylglycerol O-acyltransferase 2)
- ENPP7 (ectonucleotide pyrophosphatase/phosphodiesterase 7)
- INS (insulin)
- NR1H4 (nuclear receptor subfamily 1 group H member 4)

GO term: fatty acid homeostasis
Any process involved in the maintenance of an internal steady state of fatty acid within an organism or cell.
Identifier: GO:0055089
Parent terms: is a lipid homeostasis
